Enzyme inhibition disorder
Homo sapiens, DisGeNET, all sources

UMLS: C0877008
Class: Disease or Syndrome

Score 0.1 to 0.3 (4):
ACHE, PTGS2, SI, MGAM

Score below 0.1, mostly text-mined (167):
BCHE, MT-CO2, MTCO2P12, CYP19A1, TYR, KDR, PARP1, DHFR, PPIG, AGT, CYP2B6, CYP2D6, CYP3A4, ACE, GSK3B, MT-CO1, PTGS1, AKR1B1, CA9, COL11A2, CYP17A1, EGFR, FAAH, GCK, INHA,
MAOB, PLA2G1B, PLA2G2A, PON1, PTPN1, REN, UCK2, PLA2G6, HDAC6, MARK4, ADH1A, ADH1B, ADH1C, ADH4, ADH6, AGTR1, ALOX5, ALPP, ATHS, ATM, AVP, BTK, CA2, KYAT1, CDK2,
CDSN, CEACAM5, CHEK1, COMT, COX8A, CPOX, CSE1L, CST3, CTNND1, CYP1A2, CYP11A1, CYP11B1, CYP51A1, DHCR24, DHODH, NQO1, DLAT, DNMT3A, DSPP, DYRK1A, PTK2B, FDFT1, FDPS, MTOR, GCKR,
GCLC, GLS, GLUL, GOT1, GSS, HPD, HPR, HSD11B1, IDE, IDO1, LPL, MAOA, MBP, RAB8A, MME, MMP2, MMP9, MMP13, MPZ, NEDD8, NOS3, NT5E, PDC, PDE6C, PIK3CA,
PIK3CB, PIK3CD, PIK3CG, PLA2G4A, POMC, PREP, PRPS1, LGMN, PTH, RAF1, KDM5A, SLPI, SNCA, ADAM17, PPP1R11, THAS, TOP2A, SLC35A2, UGT1A, VEGFA, VTN, FZD4, PDE5A, SLC33A1, COX5A,
BCAR1, KDM4A, HDAC9, MPHOSPH6, PAK4, AKR1A1, CCL27, FASTK, MGLL, ZHX2, ATG4B, LARS2, LPAR3, GCA, ATRNL1, NAAA, PDLIM3, LARS1, PAF1, UGT1A1, PARPBP, NAT10, SEMA6A, LGR6, GMCL1,
GMCL2, ASRGL1, CRISPLD2, MRGPRX3, MRGPRX4, GPR151, FSIP1, OXER1, GPRC6A, MRGPRX1, VN1R17P, GPR166P, VIM2P, LINC01672, TMX2-CTNND1, HPPD, PGR-AS1
